# G3BP1

Organism: Homo sapiens
Source: Harmonizome dataset NURSA Protein-Protein Interactions
Set type: interacting protein
Association: protein-protein associations by co-occurrence of proteins in complexes recovered using IP-MS
Measurement: protein complex by immuno-precipitation followed by mass spectrometry

GTPase activating protein (SH3 domain) binding protein 1. This gene encodes one of the DNA-unwinding enzymes which prefers partially unwound 3'-tailed substrates and can also unwind partial RNA/DNA and RNA/RNA duplexes in an ATP-dependent fashion. This enzyme is a member of the heterogeneous nuclear RNA-binding proteins and is also an element of the Ras signal transduction pathway. It binds specifically to the Ras-GTPase-activating protein by associating with its SH3 domain. Several alternatively spliced transcript variants of this gene have been described, but the full-length nature of some of these variants has not been determined. [provided by RefSeq, Jul 2008] (NCBI Entrez Gene Database, 10146)

Genes (2):
CAPRIN1, G3BP2

Link: http://www.ncbi.nlm.nih.gov/gene/10146
